Organism: Gallus gallus
Source: miRDB v6.0
Method: targets predicted by MirTarget, scored from 50 to 100; a score above 80 is most likely real

Predicted targets, score 80 to 90 (29):
- ACTR10L (actin related protein 10-like)
- ADCY7 (adenylate cyclase 7)
- ARL14EP (ADP ribosylation factor like GTPase 14 effector protein)
- BEND2 (BEN domain containing 2)
- EGFR (epidermal growth factor receptor)
- FBXW8 (F-box and WD repeat domain containing 8)
- FNDC3A (fibronectin type III domain containing 3A)
- FOXI2 (forkhead box I2)
- FOXO1 (forkhead box O1)
- GABBR2 (gamma-aminobutyric acid type B receptor subunit 2)
- GTF3C5 (general transcription factor IIIC subunit 5)
- HDGFRP2 (hepatoma-derived growth factor-related protein 2)
- HIBADH (3-hydroxyisobutyrate dehydrogenase)
- KCNQ5 (potassium voltage-gated channel subfamily Q member 5)
- MSN (moesin)
- NAGPA (N-acetylglucosamine-1-phosphodiester alpha-N-acetylglucosaminidase)
- NDUFAF7 (NADH:ubiquinone oxidoreductase complex assembly factor 7)
- NPEPL1 (aminopeptidase-like 1)
- PCF11 (PCF11 cleavage and polyadenylation factor subunit)
- PLEKHM2 (pleckstrin homology and RUN domain containing M2)
- POF1B (premature ovarian failure, 1B)
- RBM15B (RNA binding motif protein 15B)
- RPP30 (ribonuclease P/MRP subunit p30)
- STARD4 (StAR related lipid transfer domain containing 4)
- TACR2 (tachykinin receptor 2)
- UNC119 (unc-119 lipid binding chaperone)
- UPK1B (uroplakin 1B)
- USP45 (ubiquitin specific peptidase 45)
- ZDHHC2 (zinc finger DHHC-type containing 2)

Predicted targets, score 90 to 100 (4):
- COL4A1 (collagen type IV alpha 1 chain)
- DRCC1 (down-regulated in colon cancer 1)
- MFSD4B (major facilitator superfamily domain containing 4B)
- USP40 (ubiquitin specific peptidase 40)

Transcript models since retired from RefSeq, score 80 or more (31):
- XM_015275608
- XM_015286649
- XM_015281565
- XM_015286646
- XM_015296509
- XM_422703
- XM_015286163
- XM_015292406
- XM_015291603
- XM_015296511
- XM_015286645
- XM_015286650
- XM_015281563
- XM_015297169
- XM_015286651
- XM_015291604
- XM_004934483
- XM_015291600
- XM_015289068
- XM_015286647
- XM_015280436
- XM_015275605
- XM_015286644
- XM_015289726
- XM_015281564
- XM_015291601
- XM_015294726
- XM_419527
- XM_015289072
- XM_015275611
- XM_015272569

microRNA: gga-miR-122b
